NR2C2 (nuclear receptor subfamily 2 group C member 2)
Homo sapiens, ChEA3 tissue library, colon

Content: genes co-expressed with the factor in samples of this tissue

Co-expressed genes (300):
UBN2, MYSM1, USP34, VPS13A, SMG1, NKTR, ARID2, DMTF1, ZKSCAN8, ZMYM2, BRWD1, NSD3, MON2, BIRC6, RCOR3, BPTF, DMXL2, LATS1, ZNF638, HELZ, UBR5, WDFY3, BLTP1, SMAD4, SENP6,
MED13L, NF1, SMCHD1, ALMS1, RALGAPA1, TNRC6B, YTHDC2, MKLN1, USP24, ASH1L, KANSL1, DICER1, RP11-437B10.1, ARID1B, DST, NPEPPS, NHLRC2, RUFY3, ZFC3H1, KDM5A, SYNE2, CCDC14, PURA, SCAF11, PHF3,
ZNF33A, ZDHHC21, CHD2, SOS2, ZBTB37, SMC5, LRBA, TMEM161B, UBR2, DMXL1, TBL1XR1, ZNF207, SMG1P3, RBM26, ARFGEF1, VPS13C, SETD2, SETD5, RSF1, CHD9, MBTD1, KMT2A, NIPBL, VPS13D, FBXW2,
JMJD1C, SOS1, PTAR1, TTN, CH17-64J14.4, BTAF1, PSD3, HECTD4, KMT2C, DNAJB14, INO80D, ATXN7, NBPF10, SON, BRAF, BDP1, ATM, ZNF407, REV1, MYCBP2, NFAT5, AC069063.2, SMG1P1, DGKH, RABGAP1L,
MDN1, VPS13B, VWA8, N4BP2L2, TRIO, DDX17, RC3H1, ANKRD36C, MGA, LRRC37A4P, UBR4, BOD1L1, SETX, MYO9A, ANKRD36, AGAP1, SCAF8, SPG11, KLHL36, MAP3K2, PRP4K, PPP1R9A, NBPF9, CFAP44, RAB11FIP1P1,
MED13, VPS8, ZNF84, SREK1, INSYN2A, RP11-1264N5.1, LCOR, DOCK5, CCDC66, HERC2, DOCK1, MPP7, ANKRD36B, CENPC, PBRM1, ZZZ3, CEP95, ZNF652, ZNF33B, ZBTB20, TRPM7, PCF11, ZNF264, DDX60L, NECTIN3,
UBE3A, ELK4, WDR11, PHF20L1, WDR27, TRIM66, GPR22, CDC42BPA, ADGRA3, FBXL4, ZFYVE16, NPHP3, ZBED6, LARP4B, BRWD3, NSD1, AFDN, KAT6B, CEP192, TAS2R30, SLC2A3P4, AC092881.1, PRR14L, LRRTM2, CRYBG3,
DENND11, PAXBP1, ASXL2, PHIP, ZBTB44, SLK, AC159540.14, RICTOR, BRD10, MTX3, LCORL, AKAP9, MACF1, CPLANE1, PCM1, TNRC6A, NBPF19, FRYL, DYRK1A, ATRX, TSC1, SHPRH, RAB3GAP2, ZNF623, UHRF2,
BICRAL, TAS2R18P, TMEM131, DNAJC13, PNISR, MAGI1, HERC1, TRIM33, RP11-631M6.3, TASOR2, RALGAPB, GEN1, PUM2, SECISBP2, ARHGEF12, RIF1, TUT4, NCOA2, LRIG2, AP000769.1, ZC3H11A, FNBP4, TAS2R43, MAPK8, MLLT10,
PCNX1, NCOR1, GNPTAB, ZNF782, ANKRD17, AP004290.1, SPICE1, CCDC93, PAWR, USF3, MTMR9, CLDN20, STRN, TAS2R20, ATR, NCBP3, KAT6A, KIF13A, RP11-767L7.1, STXBP5L, VMP1, BAZ2B, VTI1A, IREB2, ZNF117,
RAPGEF5, RP11-162G10.1, CPSF6, ZDHHC2, PPM1A, ATF7IP, ZNF780B, TAS2R3, PIGFP2, TAS2R31, MTND4P32, CEP83, RGPD6, TAS2R50, ASB14, STAG3L3, DDI2, RP11-420K10.1, ERCC6L2, CEP290, ATG2B, OTUD4, WASH5P, AC003989.4, CSPP1,
GOLGA2P5, SP1, PPARGC1B, COL4A4, ERBIN, SMG1P5, SETDB1, AKAP11, ANGEL2, ZNF292, SLF2, RBM12B, ITPRID2, ACVR2B, KIAA0232, ZNF644, UTRN, FEZ2, MRTFB, ZNF514, PFN1P2, RP11-673D15.8, RIC1, RP11-320P11.1, PIKFYVE
